# hsa-miR-3149

Organism: Homo sapiens
Source: Harmonizome dataset TargetScan Predicted Nonconserved microRNA Targets
Set type: microRNA
Association: target gene-microRNA associations predicted using nonconserved miRNA seed sequences
Measurement: association by computational motif search

Genes (610):
ITSN1, U2AF1, GNRHR, NEK7, PNO1, PTPRC, DCAF12L1, MAGEB6, MAT2B, TFEC, PLA2G4B, ITPRID1, NAIP, SLC25A31, H2BW1, CA10, KCNV1, HTR1E, PAPSS2, FANCD2, JMJD7-PLA2G4B, XK, KANSL1L, UBE2N, ANKRD29,
EGFR, PNRC1, YAF2, PSAT1, ABCC2, DPY19L3, MIR646HG, SLF1, TOMM20, AK9, PRDX3, ANO4, ATXN10, F8, ADGRL2, USP1, SLC22A4, PSPH, LRRTM4, SLC18A2, CCT2, SLC31A2, SLC5A7, ZNG1C, FGB,
ZNG1E, MAOB, MELTF, SPIN4, HECTD2, FKBP7, MED13, TYW1B, CCDC141, CAMTA1, P2RY14, IQCJ, SH3BGR, ZNF2, ZNF140, TAF9B, ARL11, MTREX, VPS4B, NCBP1, SPACA1, DNA2, WWP1, CACYBP, IL31RA,
KCNJ15, RB1, PEG3, GLT6D1, ZNF267, ZNG1F, ASPH, ERICH4, KRTAP4-2, CR2, DISC1, TRMT5, IL23R, TYW1, CYP19A1, ELAPOR2, CLASP1, ABHD17B, ESYT3, NR2C2, NALCN, FCGR3B, CIMIP6, GLRA3, FCGR3A,
SH3RF2, DMD, DNAH10, EXOC4, MAP4K3, KGD4, RFTN1, MS4A10, SLCO1B1, STMN2, FUS, CHRFAM7A, CSF1R, HOXC9, LDHAL6B, KIN, CRLF3, SYNJ1, SMC6, GYG1, CHUK, SYT7, NKAIN4, TTC23L, ZNF677,
ASH1L, MAGI1, ELP3, ACOT6, IL36B, PSMC2, SOX15, SLC16A14, RBAK, KNG1, MATN2, PLD5, JAG1, CDH11, L3HYPDH, SSUH2, TMEM92, SCN9A, NTRK2, SLC22A15, ZNF813, PRKG2, ZNF135, TFAP2B, ABCA10,
ZNF701, DNAJC21, TADA3, OPA1, ZNF83, FNBP4, NMB, GC, GPC6, PTHLH, COG6, PWWP3B, FBXO22, CREG2, TPM1, CXCL13, ZNF623, UBXN2B, FGFR3, ESRP1, GUCY1A2, ARNT, MSTN, PIK3R6, THBS1,
GPR85, CYP2B6, WDR64, VCPIP1, SLC60A1, MAK16, MGAT2, PRSS12, STAP1, ZFP2, ROBO2, MRE11, ZFX, TNC, ANGPTL3, POLR1F, ABCC4, LDHA, MTRF1L, OAS3, DDX60L, FAM227A, OLA1, ADAMTS16, ZNF816-ZNF321P,
HOXD8, SLC38A1, FCRL6, GSTA2, GSTA1, SCRN1, DYDC2, ALOXE3, ALG6, CFAP418, PLIN1, FAM133B, UTS2B, IDS, LMOD3, DNAL1, HNRNPH3, ZNF208, HYDIN, ZNRF2, RPAP2, SYNE1, ADCYAP1, TPRG1, CCDC112,
RNF11, RAB27A, SESTD1, SCN7A, SH3BP5, KCND2, KANK4, RAB5A, ECHDC1, LYPLAL1, AP1S3, MRAS, TSEN15, ANKS1B, KLHDC10, SHQ1, FRG2C, STK39, LRRC2, WDFY2, USO1, ADGRG7, MYO5C, PDCD6IP, MPHOSPH6,
TDP1, PTAFR, RPP14, PCDH17, TGFBRAP1, MRPS18C, KIAA1958, RXRG, ELK4, TRPC6, MCM9, PTPRJ, SH3RF1, TRIM9, CHIC1, IGF2BP3, CDKN2AIP, PPP4R3A, POLQ, PLXDC1, RECQL, PCNX4, CSMD3, MMP25, USP13,
SLC17A8, FHIP2A, RYR3, DPYD, FAM227B, DCC, IQGAP1, KCNH7, LINC02872, G3BP1, LCE2A, EXPH5, IQSEC1, ZNF250, GNG5, SRRM1, PDK1, C20orf173, ALG13, TMEM242, LAMB4, MAP3K9, CUL3, GPCPD1, LZTFL1,
MANEA, VASH2, TPK1, ZNF660, BLTP3A, SNW1, RIMKLB, HPGD, RSPO3, NNT, ZNF107, PGM3, ZBTB1, PIK3R1, MCTS1, TRPA1, RIN2, HYAL1, ANXA7, SERPINF1, HAS2, LOC253044, OXNAD1, RANBP17, ZNF492,
CAND1, PGAP1, RAD51B, KLHL1, FXYD3, RBBP9, SAP18, BTBD1, MAP3K7, SDC2, ZNF546, ZNF569, FCGR2A, FCGR2C, ZNF28, GJA1, PCDH10, PRDM9, ZNF155, GPR107, FAM135A, SLCO3A1, PAPPA, RASSF8, NXN,
MTRNR2L1, SSTR2, MRO, SNX9, CCDC152, PTPN13, SCAMP1, KCNAB3, SPHKAP, ZNF780A, GCLC, CCNT2, ARHGEF7, NSD2, GPC5, SLCO1A2, RBM44, MITF, NKAPD1, WNT16, ZNF415, NRCAM, IL2RA, ZNF215, NR2E1,
RAB2A, NUP160, RPS6KA6, DPPA4, IFT80, CHN2, TTBK2, CAP1, MSANTD3, CSKMT, ZFAND4, STC2, ZNF286B, PRKAA1, TMEM123, CFI, CYB5D1, RASAL2, C4orf46, CRBN, KIF2A, BMF, DIRAS2, USP6, EYS,
PITX2, KIR2DS4, MYBL1, SLC25A30, NR3C2, RIMS1, KCTD14, AGO3, MTMR6, CYLD, USP24, SIX4, WASHC5, ADRA1A, CTPS2, TRIM45, GLRB, BIVM, KIR2DS2, GJC3, MKRN2, B3GALT2, MDFIC, TAF5, NR4A3,
TCF4, OLFM3, KIR2DL3, PAM, KIR2DS5, KIR2DL4, RABIF, MICU2, OR11A1, AASS, KBTBD4, CLIC6, JAM3, HNF4G, RGS4, MATN3, GPR179, ARHGAP24, ORC2, RS1, AQP4, ANKH, MAN2A2, ZNF322, KIR3DS1,
RNLS, RPAIN, LRP12, MXI1, EPS15, VWA5A, SIX3, PBOV1, PNMA1, DNAJC10, F2RL2, STRIP1, GYPE, GBP6, COBLL1, CXCL10, MGARP, PRR15L, KIR2DL1, PGAM1, SLC5A12, GSK3B, XKRY, KIR3DL2, CREBRF,
HIVEP2, IFT54, CCDC102A, INSR, ZNF322P1, KIR2DL2, DNAJB9, COX20, XKRYP7, SERAC1, SMG1, PGAM4, KIR3DL1, FAM13C, NLRP1, SUPT3H, PRKG1, ZNF114, PDCD2, CP, CNRIP1, ZFHX3, NAT1, VPS13C, CAPRIN1,
CORIN, CPLANE1, OR51E2, ERRFI1, CD70, MESD, TSNAX, MOAP1, P2RY13, GNL1, ZC3H12B, SNX31, PTCHD4, SLC39A13, CFAP44, YTHDC2, SLC35G2, HGF, RBM18, HCN1, DYNC2H1, CUL2, HARS1, TRIM74, TRIM73,
LINC02915, POC1B, PARP8, USP9X, NCOR1, MEIS1, NKAIN2, GDE1, DCUN1D2, SAXO6, SORCS3, TIMMDC1, CPN1, SVBP, TSEN34, CSMD1, KLHDC1, CYP4Z1, LMLN, TNFRSF10A, SEMA6D, ERBB3, CHM, TBX4, FAM13B,
RPL7A, IAPP, GIGYF2, RUMY1, TRIM69, PCDHGA11, SUCLG2, RBFOX1, RUMY2, PRXL2C, NUP42, DDX18, SEPTIN11, GALNT1, MSR1, C8B, RUMY4, ZMYND11, LAIR2, KIR2DL5A, PRLR, DLGAP1, CD83, NDUFC2-KCTD14, AJAP1,
SPATA6, RNF144B, YPEL5, MFAP2, ABCE1, ZNF627, CCNL1, PER1, HLA-DOA, RHOT1, SGIP1, ZNF326, C1QTNF3, KBTBD3, GMEB2, CPED1, SPAG8, ANKRD44, VIRMA, CATSPERT, KATNAL2, SAMD12, ZBTB40, TBK1, ZNF429,
LINC02693, PKP2, ABRAXAS1, SPATA4, CD86, GNL2, SOX7, SYT14, SLC44A1, SEL1L3

Link: http://www.targetscan.org/cgi-bin/targetscan/vert_70/targetscan.cgi?mirg=hsa-miR-3149
